microRNA set: Efcab14
Species: Mus musculus
Database: miEAA, miRTarBase mature

microRNAs (6):
mmu-miR-149-5p mmu-miR-466d-5p mmu-miR-466i-5p mmu-miR-466k mmu-miR-466l-5p mmu-miR-758-3p
